positive regulation of cellular biosynthetic process
Homo sapiens, miEAA, miRPathDB GO Biological process mature

microRNAs (182):
hsa-let-7a-3p hsa-let-7a-5p hsa-let-7b-5p hsa-let-7c-5p hsa-let-7f-1-3p hsa-let-7f-2-3p hsa-miR-100-5p hsa-miR-101-3p hsa-miR-103a-3p hsa-miR-106a-5p hsa-miR-106b-5p hsa-miR-107 hsa-miR-10b-5p hsa-miR-1179 hsa-miR-1181 hsa-miR-1185-1-3p hsa-miR-1185-2-3p hsa-miR-1207-5p hsa-miR-124-3p hsa-miR-125a-5p hsa-miR-125b-5p hsa-miR-126-3p hsa-miR-1277-5p hsa-miR-128-1-5p hsa-miR-128-2-5p
hsa-miR-128-3p hsa-miR-1296-5p hsa-miR-130a-3p hsa-miR-130b-3p hsa-miR-133a-3p hsa-miR-133b hsa-miR-134-5p hsa-miR-135a-5p hsa-miR-135b-5p hsa-miR-138-5p hsa-miR-139-5p hsa-miR-140-5p hsa-miR-141-3p hsa-miR-144-3p hsa-miR-145-5p hsa-miR-146a-5p hsa-miR-146b-5p hsa-miR-148a-3p hsa-miR-149-5p hsa-miR-153-3p hsa-miR-155-5p hsa-miR-15a-5p hsa-miR-15b-5p hsa-miR-16-5p hsa-miR-17-3p
hsa-miR-17-5p hsa-miR-181a-5p hsa-miR-181b-5p hsa-miR-182-5p hsa-miR-184 hsa-miR-185-5p hsa-miR-186-5p hsa-miR-187-3p hsa-miR-18a-5p hsa-miR-1908-3p hsa-miR-190a-3p hsa-miR-195-5p hsa-miR-196b-5p hsa-miR-198 hsa-miR-199a-3p hsa-miR-199a-5p hsa-miR-19a-3p hsa-miR-19b-3p hsa-miR-200a-3p hsa-miR-200a-5p hsa-miR-200b-3p hsa-miR-200b-5p hsa-miR-200c-3p hsa-miR-203a-3p hsa-miR-204-5p
hsa-miR-205-5p hsa-miR-206 hsa-miR-20a-5p hsa-miR-20b-5p hsa-miR-21-5p hsa-miR-210-3p hsa-miR-212-3p hsa-miR-214-3p hsa-miR-218-5p hsa-miR-22-3p hsa-miR-221-3p hsa-miR-223-3p hsa-miR-2277-5p hsa-miR-23b-3p hsa-miR-24-3p hsa-miR-25-3p hsa-miR-26a-5p hsa-miR-27a-3p hsa-miR-27b-3p hsa-miR-296-3p hsa-miR-29a-3p hsa-miR-29b-3p hsa-miR-29c-3p hsa-miR-300 hsa-miR-30a-5p
hsa-miR-30b-5p hsa-miR-30c-5p hsa-miR-30d-5p hsa-miR-31-5p hsa-miR-3144-5p hsa-miR-3150a-3p hsa-miR-3153 hsa-miR-3175 hsa-miR-3177-3p hsa-miR-320c hsa-miR-323a-3p hsa-miR-324-5p hsa-miR-326 hsa-miR-329-5p hsa-miR-33a-5p hsa-miR-34a-5p hsa-miR-34b-5p hsa-miR-34c-5p hsa-miR-365a-3p hsa-miR-378a-3p hsa-miR-381-3p hsa-miR-410-3p hsa-miR-422a hsa-miR-423-5p hsa-miR-424-5p
hsa-miR-425-3p hsa-miR-4256 hsa-miR-4278 hsa-miR-429 hsa-miR-4467 hsa-miR-451a hsa-miR-452-5p hsa-miR-4675 hsa-miR-4700-5p hsa-miR-4720-3p hsa-miR-4741 hsa-miR-4761-3p hsa-miR-4804-3p hsa-miR-484 hsa-miR-486-3p hsa-miR-491-5p hsa-miR-494-3p hsa-miR-495-3p hsa-miR-497-5p hsa-miR-5011-5p hsa-miR-503-5p hsa-miR-519a-3p hsa-miR-519c-3p hsa-miR-524-5p hsa-miR-543
hsa-miR-5688 hsa-miR-574-3p hsa-miR-6083 hsa-miR-615-3p hsa-miR-624-3p hsa-miR-656-3p hsa-miR-6733-5p hsa-miR-6739-5p hsa-miR-675-5p hsa-miR-6763-5p hsa-miR-6777-5p hsa-miR-6789-5p hsa-miR-6820-5p hsa-miR-6835-3p hsa-miR-6838-5p hsa-miR-6853-5p hsa-miR-6872-5p hsa-miR-6885-5p hsa-miR-6889-5p hsa-miR-744-5p hsa-miR-762 hsa-miR-8485 hsa-miR-9-3p hsa-miR-9-5p hsa-miR-92a-1-5p
hsa-miR-92a-2-5p hsa-miR-92a-3p hsa-miR-93-5p hsa-miR-95-5p hsa-miR-98-3p hsa-miR-98-5p hsa-miR-99a-5p
